Set: runx3
Organism: Homo sapiens
Source: Harmonizome dataset GeneRIF Biological Term Annotations
Set type: biological term
Association: gene-biological term associations from literature-supported statements describing functions of genes
Measurement: association by literature curation
runt-related transcription factor 3. This gene encodes a member of the runt domain-containing family of transcription factors. A heterodimer of this protein and a beta subunit forms a complex that binds to the core DNA sequence 5'-PYGPYGGT-3' found in a number of enhancers and promoters, and can either activate or suppress transcription. It also interacts with other transcription factors. It functions as a tumor suppressor, and the gene is frequently deleted or transcriptionally silenced in cancer. Multiple transcript variants encoding different isoforms have been found for this gene. [provided by RefSeq, Jul 2008] (NCBI Entrez Gene Database, 864)

Genes (64):
- AKT1 (AKT serine/threonine kinase 1)
- DMBT1 (deleted in malignant brain tumors 1)
- IGF2 (insulin like growth factor 2)
- FOXO3 (forkhead box O3)
- GSDMA (gasdermin A)
- MIR30A (microRNA 30a)
- SLURP1 (secreted LY6/PLAUR domain containing 1)
- BIRC5 (baculoviral IAP repeat containing 5)
- CLDN1 (claudin 1)
- CASZ1 (castor zinc finger 1)
- CD36 (CD36 molecule (CD36 blood group))
- TGFB1 (transforming growth factor beta 1)
- DNMT1 (DNA methyltransferase 1)
- FOXP3 (forkhead box P3)
- CASP9 (caspase 9)
- TGFBR2 (transforming growth factor beta receptor 2)
- SRC (SRC proto-oncogene, non-receptor tyrosine kinase)
- NCR1 (natural cytotoxicity triggering receptor 1)
- DAPK1 (death associated protein kinase 1)
- HIF1A (hypoxia inducible factor 1 subunit alpha)
- MYCN (MYCN proto-oncogene, bHLH transcription factor)
- MLH1 (mutL homolog 1)
- CDKN1A (cyclin dependent kinase inhibitor 1A)
- CTNNB1 (catenin beta 1)
- VIM (vimentin)
- CDKN2A (cyclin dependent kinase inhibitor 2A)
- IFNG (interferon gamma)
- EZH2 (enhancer of zeste 2 polycomb repressive complex 2 subunit)
- UCHL1 (ubiquitin C-terminal hydrolase L1)
- PIN1 (peptidylprolyl cis/trans isomerase, NIMA-interacting 1)
- EHMT2 (euchromatic histone lysine methyltransferase 2)
- CACNA1G (calcium voltage-gated channel subunit alpha1 G)
- CASP3 (caspase 3)
- MIR148A (microRNA 148a)
- EGFR (epidermal growth factor receptor)
- MIR106A (microRNA 106a)
- MMP9 (matrix metallopeptidase 9)
- MIR130A (microRNA 130a)
- NEWENTRY
- KRAS (KRas proto-oncogene, GTPase)
- EP300 (EP300 lysine acetyltransferase)
- TP53 (tumor protein p53)
- SP7 (Sp7 transcription factor)
- NGFR (nerve growth factor receptor)
- NOTCH1 (notch receptor 1)
- ZBTB7B (zinc finger and BTB domain containing 7B)
- LMO1 (LIM domain only 1)
- CDKN1B (cyclin dependent kinase inhibitor 1B)
- ZFHX3 (zinc finger homeobox 3)
- CCND1 (cyclin D1)
- RUNX1 (RUNX family transcription factor 1)
- TMEFF2 (transmembrane protein with EGF like and two follistatin like domains 2)
- BCL2L11 (BCL2 like 11)
- MGMT (O-6-methylguanine-DNA methyltransferase)
- MIR106B (microRNA 106b)
- CHFR (checkpoint with forkhead and ring finger domains)
- CLU (clusterin)
- RUNX3 (RUNX family transcription factor 3)
- ESR1 (estrogen receptor 1)
- JAG1 (jagged canonical Notch ligand 1)
- HDAC1 (histone deacetylase 1)
- TIMP1 (TIMP metallopeptidase inhibitor 1)
- ICAM3 (intercellular adhesion molecule 3)
- MAP3K10 (mitogen-activated protein kinase kinase kinase 10)
